Rare Diseases AutoRIF Gene Lists
Organism: Homo sapiens
Source: Enrichr
Each entry lists genes associated with a disease.

Jones syndrome: SHH, SMO, HGF, CCM2, GLI2, GCK, GLI3
Juberg Marsidi syndrome: KIT, ATRX, PGK1, HUWE1, ATR
Kanzaki disease: GAL, ACE, KIT, NAGA, LIF, ABO
Kaolin pneumoconiosis: GALE, MAL, FEV, LPO, MICA
Keratoderma palmoplantar deafness: GJB3, GJB2, VPS33B, RAB25, GJB6, RAB11A
Keratosis palmoplantaris striata 3: TF, PALM, COL14A1, KRT17, MAL, KRT16, DSG1, SLURP1
King Denborough syndrome: RYR2, RYR3, RYR1, KIT, MTM1
Multiple carboxylase deficiency propionic acidemia: PCCB, CPT2, PCCA, MGA, CTNS, VIP, C2, ALK
Kniest dysplasia: OSCAR, COL2A1, POLE, FMOD, GCG, C2
Kowarski syndrome: STAT5B, GHR, IGFALS, IGFBP3, PTPN11, IGF1, GHSR, GH1
Kyasanur Forest disease: OMP, CPE, MARS1, SRI, ALK
Kyphomelic dysplasia: FH, ASL, LIF, OSM, SOX9, LIFR, PLOD2, SOX10
Labrador lung: SCT, TERT, DLD, CLPTM1L, F2, NOS2
Lateral meningocele syndrome: NOTCH3, NOTCH2, BGLAP, TNFSF11, NF1, TNF, TNFRSF11B
Lathosterolosis: C5, SHH, SMO, SC5D, CASP3, DHCR7
Laugier-Hunziker syndrome: STK11, PRKN, PALM, PMCH, ABCB6, PTPN11, SASH1, COCH
Laurin-Sandrow syndrome: SHH, RARG, HAND2, RARB, IHH, LSS, GLI3
Leiner disease: POMC, C5, BOLL, OLAH, LAT
Leukonychia totalis: GJA1, FZD6, SRI, PLCD1, REN
Limb-mammary syndrome: PTPRF, DLX3, SOX2, FGF4, CKAP4, TP63
Lindsay Burn syndrome: MECP2, PRKN, GALE, NUCLEOLIN, GPC3, NAALADL2
Linear hamartoma syndrome: SLC7A5, SMO, AKT1, PTEN, CIT, LAT
Localized epiphyseal dysplasia: TRAPPC2, SLC26A2, COL9A2, COL9A1, MATN1, COL9A3, SRL, MATN3
Long QT syndrome 9: COIL, SCD, CAV3, SCN5A, NAV1, INA, KCNJ2, SNTA1
Lymphocytic infiltrate of Jessner: CD2, COIL, CD5, CD4, CD7, ITCH
MORM syndrome: BBS1, SHH, INPP5E, GPR161, TULP3, GLI1, RABL6
Macrocephaly-capillary malformation: POLE, CCS, TRIO, PIK3CA, AKT3, PTPN11, HRAS, PIK3R2
Macular dystrophy atypical vitelliform: ACD, BCR, POLE, RPE, GPT, VEGFA, BEST1
Macules hereditary congenital hypopigmented and hyperpigmented: PICALM, SPRED1, KIT, DKC1, NF1
Malignant Teratocarcinosarcoma: ACTA2, VIM, AGA, GFAP, CD99
Malpuech facial clefting syndrome: COLEC11, C1R, MASP1, C1S, C9, C2, C3
Mandibuloacral dysplasia with type A lipodystrophy: LMNA, SUN2, SUN1, BANF1, ZMPSTE24, MTM1
Marchiafava Bignami disease: PRKN, MARCO, CD4, BAD, SRI, CSK, CPM
Marcus Gunn phenomenon: CLDN5, SCD, MGP, KIF21A, PVR, MAPK1, SNAP29, PHOX2B
Marden Walker like syndrome: DGCR2, SLC37A2, FAM20C, SCARF1, NCAM2, SCARF2
Marfanoid hypermobility syndrome: NSD1, NTM, IL1RAPL2, NRK, FBN1, FBN2
Marfanoid mental retardation syndrome autosomal: GINS2, CLMB, APC, FAP, IRF8, COX4I1
Marginal glioneuronal heterotopia: EMX2, CA1, CA3, WNT1, FGFR3
Marshall-Smith syndrome: NPS, PTH, NFIX, CASR, GNA11, NSD1, CACNA1A, BOK
Maternally inherited Leigh syndrome: MT-ATP6, MAK, MT-ND3, MTOR, MT-ND1
